Compounds and their targets, Probes & Drugs
Organism: Homo sapiens

PD167897: FAAH (covalent; biochemical pActivity 6.43)
PD169789: FAAH (covalent; biochemical pActivity 6.44)
PD140040: FAAH (covalent; biochemical pActivity 6.46)
PD137015: FAAH (covalent; biochemical pActivity 6.46); MGLL (biochemical pActivity 6.04); ABHD6 (biochemical pActivity 8.0)
PD136788: FAAH (covalent; biochemical pActivity 6.47)
PD136724: FAAH (covalent; biochemical pActivity 6.48)
PD140016: FAAH (covalent; biochemical pActivity 6.49)
PD140019: FAAH (covalent; biochemical pActivity 6.49)
PD169797: FAAH (covalent; biochemical pActivity 6.5)
PD139458: FAAH (covalent; biochemical pActivity 6.51)
PD136725: FAAH (covalent; biochemical pActivity 6.52)
PD140043: FAAH (covalent; biochemical pActivity 6.52)
PD169810: FAAH (covalent; biochemical pActivity 6.52)
PD137001: FAAH (covalent; biochemical pActivity 6.54)
PD167868: FAAH (covalent; biochemical pActivity 6.54)
PD167878: FAAH (covalent; biochemical pActivity 6.55)
Spirocyclic diamine urea derivative 2: FAAH (covalent; biochemical pActivity 6.56)
PD136762: FAAH (covalent; biochemical pActivity 6.58)
PD140037: FAAH (covalent; biochemical pActivity 6.58)
PD167909: FAAH (covalent; biochemical pActivity 6.58)
PD136720: FAAH (covalent; biochemical pActivity 6.59)
PD140049: FAAH (covalent; biochemical pActivity 6.59)
PD137018: FAAH (covalent; biochemical pActivity 6.6)
PD140026: FAAH (covalent; biochemical pActivity 6.6)
PD167925: FAAH (covalent; biochemical pActivity 6.6)
PD137007: FAAH (covalent; biochemical pActivity 6.6); ABHD6 (biochemical pActivity 8.0); MGLL (biochemical pActivity 6.7)
PD136717: FAAH (covalent; biochemical pActivity 6.61)
PD140042: FAAH (covalent; biochemical pActivity 6.61)
PD167880: FAAH (covalent; biochemical pActivity 6.63)
PD137004: FAAH (covalent; biochemical pActivity 6.68)
PD139505: FAAH (covalent; biochemical pActivity 6.69); MGLL (covalent)
PD167890: FAAH (covalent; biochemical pActivity 6.7)
PD140051: FAAH (covalent; biochemical pActivity 6.71)
PD167876: FAAH (covalent; biochemical pActivity 6.72)
PD169793: FAAH (covalent; biochemical pActivity 6.72)
PD169794: FAAH (covalent; biochemical pActivity 6.72)
PD136726: FAAH (covalent; biochemical pActivity 6.75)
PD137019: FAAH (covalent; biochemical pActivity 6.75)
PD139687: FAAH (covalent; biochemical pActivity 6.75)
PD139503: FAAH (covalent; biochemical pActivity 6.75); MGLL (covalent)
